Organism: Homo sapiens
Source: ChEA3 tissue library, all tissues
Content: genes co-expressed with the factor in samples of this tissue

Co-expressed genes (300):
TSPAN10 CA5A RP11-307A17.2 ZBTB8B ZNF774 ZNF556 RPS6KA5 SLC35E3 TCF23 ZNF793 TSLIG3C MORN3 FAM221A AP4S1 C15orf40 C5AR2 PEX26 OPA3 DACT3 MPV17L ZNF506 ZBTB8A C4orf36 HERC2P8 TRIM73
CHST12 HERC2P5 ZBTB25 SAG INMT CMB9-22P13.1 GABPB2 CNR2 ZFR2 ZNF26 TLCD2 MCF2L2 ZNF382 GEMIN6 ZNF8 PKD1L2 HCAR1 CNKSR3 DAND5 C2orf92 KB-1980E6.2 PGBD4 USHBP1 NPFFR1 L2HGDH
ZNF674 C2orf81 ZNF713 SLC25A16 RP5-1000K24.2 RP11-286N22.8 CDKL5 ZNF383 ZNF688 TRIM72 METTL2B CTD-2521M24.4 EFCAB11 CRPPA FUT2 OLA1P3 TMEM266 CRX NMNAT1 EFCAB12 ALG14 AL354828.2 SLC9A4 YIPF4 SHF
CFAP97D1 ADAMTSL3 ZNF891 AC074019.2 XPNPEP3 ZNF70 ADRB1 ZNF445 HELB ZNF665 NUGGC WTIP ZDHHC24 OPHN1 ZKSCAN3 HINFP BCAS4 CATSPERG CCNB3P1 DISP2 AP1M1 MPLKIP DAPK2 SCAND2P TMEM213
CLN3 LRRC57 AGO3 RILPL1 AFMID USP8 ORC4 IGHVII-30-43 ZNF431 GATD1 SPIRE2 CCL16 TMEM192 ARGFXP1 HEMK1 PPIAL4G PCDHB1 ZNF726 OPRD1 KCNG4 EBPL METTL21A YWHAQP5 P2RX5-TAX1BP3 RPP14
RP11-2I17.1 WDPCP PDE6A TOGARAM2 RPLP0P2 ACBD7 KLHL33 FAM110D SLC24A4 CRYBB2P1 ATP1A4 CTC-281F24.3 ACOT11 HNRNPA1P54 GTF2IRD2B TCEANC2 ZNF785 PCSK7 ZNF347 AC156455.2 TAF8 GSTO2 ABC7-42418200C9.1 SPACA6 RP11-153M7.3
RP11-252A24.2 AP006285.1 AP006285.2 MGC2752 SUZ12P1 AACS KLF15 AC110926.4 RP11-347C12.3 ORAI2 SFI1 CCDC122 TMEM212 GNRHR2 SPRYD4 AC111200.2 AC004953.1 SCLY MTND4P30 RP11-111M22.2 OR7D2 LRRC36 PPP5D1P MRPS17P1 LHFPL5
FBXO48 PAAF1 SLC36A2 DOCK8-AS1 CYSLTR1 MANSC1 CSPG4P12 PDE4C TMEM105 FTO IZUMO2 LRMDA PCDHA9 RP11-566K19.12 ZNF791 SHISA9 PCDHA4 PLIN5 RAD51D SLC27A5 ASB3 ZNF716 FRMPD1 ZNF587 CACNA1D
AC073065.3 IHO1 NDUFV3 SPINK9 LRTOMT F2RL3 AC012454.4 CCDC30 RP11-551L14.4 RP11-229P13.2 PSPN INO80C OR7E94P NEDD4 PTGES3L TEDDM1 LYPD5 RP11-15G8.1 RDH13 FAM227A C9orf85 RP11-153I24.5 C2CD3 S1PR3 RP11-648O15.1
AC083899.1 ASPA SLC26A8 SBF2 ANKS4B POLR2J3 PKD2L2 ZNF554 RP11-570L14.1 CFAP74 ZNF850 KPNA5 HSPE1P10 RP11-331G2.6 FAAP24 NEK5 DRC8 ARPIN NCMAP ADGRD2 ODAPH SLC5A5 FAM228B MED15P9 EGFL8
MTFMT E2F3P2 CABP4 DNAL1 ZNF283 RNFT2 LRCH3 KIR3DX1 CYB5R5 TCAF2 PLA2G4C ODF2L TMEM236 ZNF527 INPP5B AICDA ZNF843 ZNF320 GK5 RP11-1016B18.1 RP5-961K14.2 SLC4A8 TTC7B RP11-339B9.1 OLA1P2
FBXO27 SLC14A2 RP11-266I3.1 NIFKP4 RP11-473P24.2 TRAPPC2 MARCKSL1P2 ZNF397 GPALPP1 TCTN1 FOXL2NB RP11-77H9.1 RP11-270M14.1 SH2D3A WDR31 AC010287.1 CDHR4 VWA5B1 RP1-296G17.3 RP11-804M7.1 RP4-701O16.5 STMND1 SPATA6L IDO2 ZNF99

Transcription factor: GTF2IRD2 (GTF2I repeat domain containing 2)
